# Unclassified triglyceride lipases (TRLIP-U)

Organism: Drosophila melanogaster
Source: FlyBase gene groups

Members (4):
bmm, dob, Hsl, inaE

Identifier: FBgg0001741
Parent terms: subgroup of Triglyceride lipases (TRLIP)
